sarcomere organization (GO:0045214)
Caenorhabditis elegans, WormEnrichr library Coexpression Predicted GO Biological Process 2018

Set type: genes predicted for the term from their co-expression with genes already linked to it

Genes (185):
exc-5, aex-3, vha-20, pat-12, abts-3, syg-1, twk-8, exc-7, camt-1, cpna-5, lgc-39, pry-1, csq-1, madf-5, acr-8, unc-89, dep-1, ras-1, rfip-1, zoo-1, gbb-1, dys-1, feh-1, cfi-1, kcc-2,
tnt-3, tom-1, nep-2, vab-10, pat-4, sup-12, snf-3, unc-9, ccb-1, saeg-1, hlb-1, egl-10, nhl-1, bar-1, unc-41, shn-1, egl-30, cpna-1, jph-1, asb-2, unc-83, hif-1, kin-36, unc-80, deb-1,
mup-2, blmp-1, grh-1, kin-1, sem-4, dgk-1, rrc-1, unc-96, ipp-5, plx-2, unc-22, dig-1, vab-19, tag-343, ccch-1, tln-1, atgp-1, myo-3, bug-1, catp-1, ace-1, pde-4, nlg-1, mlk-1, frm-3,
mca-3, let-756, gas-1, dlk-1, unc-44, plc-1, soc-2, unc-68, acy-3, mans-2, cca-1, snf-11, unc-70, zipt-13, unc-64, fbl-1, vha-5, pat-2, egl-15, unc-73, tax-6, uig-1, madf-9, ceh-18, let-805,
F44A2.5, let-2, unc-103, unc-10, nkb-3, mec-5, gon-1, unc-82, sma-5, dyc-1, gid-2, gar-3, mlc-1, vha-12, trak-1, zfh-2, egl-13, slo-1, dre-1, unc-15, eff-1, frm-1, rig-6, unc-49, mca-2,
rpl-11.2, egl-8, mrp-1, kin-29, rpm-1, C14H10.3, unc-7, syd-1, bicd-1, F35H10.10, unc-13, F54D1.6, unc-53, cdk-14, acy-1, B0198.3, myo-1, unc-14, twk-18, got-1.2, kgb-1, che-3, asd-2, him-4, ace-2,
lin-2, alp-1, sdha-1, pde-6, tmc-1, tni-1, egl-19, mig-6, unc-36, nhr-3, F43B10.1, kin-2, tpa-1, unc-43, unc-112, hlh-30, unc-52, fut-8, lin-14, tnt-4, emb-9, ZC190.4, unc-105, hda-4, F11E6.8,
par-1, tsp-14, lev-11, egl-44, sup-37, eps-8, clip-1, tni-4, lat-2, set-30
